Organism: Mus musculus
Source: ChIP-Atlas target genes
Method: ChIP-seq peaks within 1 kb of the transcription start site, averaged over public experiments; at most 1,000 genes are listed

Genes ranked by mean peak score (1000):
Gpatch4, Utp20, Rrp15, Tma16, Trmt61a, Rrp12, Rbm19, Ccdc134, Znhit6, Sugp2, Armc6, Mettl1, Eef1akmt3, Pwp2, Usp2, Pyroxd1, Wdr4, Ttc27, Smyd5, BC048403, Dph1, Gle1, Wars2, Ccdc86, Sdad1,
Ebna1bp2, Cfap57, Atic, Noc3l, Chlsn, Dph5, Nle1, Rcl1, Slc39a11, Adh5, Shmt1, Pus1, Spout1, Heatr1, Senp2, Nat10, Npas4, Scfd2, Rcc1l, Dhx33, 9130401M01Rik, G6pc3, Dnaaf10, Pno1, Nme2,
Ltv1, Mybbp1a, Pms2, Aimp2, Thada, Slc25a26, Cad, Slc49a4, Gar1, Mthfd1, Trub1, Polr3d, Mecr, Aen, Wdr77, Atp5pb, Atf7, Ppa1, Naa40, Nol6, C1qbp, Mettl2, Usp36, Ccne2, Nucleolin,
Utp25, Stat3, Rrs1, Papola, Wdr36, Mrm1, Rwdd1, Dusp12, Nppb, Chchd2l2, Twnk, Mrpl43, Sdf4, B3galt6, Rpf2, Med11, Rpusd2, Ccdc126, Hsf1, Bop1, Qtrt1, Disp2, Secisbp2, Mettl13, Eif1ad,
Banf1, Ino80, Cd320, Aatf, Nme1, Ipo4, Pelp1, Tfb2m, Cnst, Zbtb49, Lyar, Zfp593, Eif2b3, Cpsf1, Pfkl, Pus7l, Irak4, Urb2, Taf5l, Polr1b, Trmt6, Mcm8, Ubr5, Scrt1, Ptdss2,
Ubfd1, Ears2, Pusl1, Acap3, Uso1, G3bp2, Mdn1, Pigw, Myo19, Lig3, Nop2, Eef1ece2, Eef1akmt4, Alg3, Dhrs13, Timm9, 2700049A03Rik, Akap1, Chchd6, Pdcd11, Atp5mk, Rnf166, Ctu2, Srd5a1, Nsun2,
Prdm4, Hat1, Rnmt, Mims1, Gcsh, Cluh, Prpf19, Espl1, Pemt, Coa7, Akr1b1, Mcfd2, Vstm2l, Fbl, Cenpw, Pus7, Med20, Gm20517, Bysl, Noc4l, Ddx51, Wee1, Pprc1, Gtf2h3, Eif2b1,
Gtf3c4, Ddx31, Kti12, Knop1, Iqck, Yars1, S100pbp, Mcm3, Prmt3, Pcx, Iqgap3, Tigd5, Pbrm1, Eef1d, Wdr74, Ddx18, Mrpl38, Lztfl1, Qtrt2, Ccdc191, Npm1, Tspan4, Polr2l, Lss, Rpp38,
Polr3h, Gfm1, Fkbp11, Slc6a9, Mnd1, Dmac2, Cmss1, Snd1, Meig1, Adpgk, Timm10, Gsto1, Cacng2, Epc1, Telo2, Slc12a9, Cnot4, Lrpprc, Pinx1, Eef1e1, Ddx56, Rpia, Psme3, Llph, Ldha,
Arid4a, Alad, Tmem203, Ndor1, Eif3e, Zfp1001, Cdk7, Pes1, Wdr18, Wdr46, Pfdn6, Dhx37, Dym, Erlin1, Nol8, Cenpp, Hk2, Dynll1, Pwp1, Mrto4, Emc1, Atad3a, Max, Exosc5, Bckdha,
Phgdh, Srfbp1, Hgh1, Ncbp2, Ncbp2as2, Mks1, Mtg1, Slc19a1, Zpr1, Dctd, Ilf3, Borcs5, Nolc1, Rtel1, Lpin1, Foxn2, Tcp11l2, Odad4, Tfrc, Mrm3, Glod4, Apmap, Polr1g, St3gal1, Polr2e,
Hspa9, Adck1, Rrp9, Parp3, Ybx1, Zfp566, Trap1, Taf1a, Zgpat, Arfrp1, Ipo13, Dus4l, Cog5, Tcof1, Ecsit, Snapc4, Ropn1l, Actr6, Lipt1, Lars2, Kif20a, Gnl2, Brd8, Krr1, Angptl4,
Tsr1, Sgsm2, Ifrd2, Foxj3, Pitrm1, Ppan, Wdr26, C030006K11Rik, Lap3, Odc1, Rrp1b, Utp15, Ankra2, Dync2i2, Hjurp, A730008H23Rik, Gtpbp4, Med27, Kif2c, Nras, Cfap298, Psma4, AY074887, Zfp146, Exosc2,
Vps33b, Metap1, Ttc21a, Gorasp1, Wdr43, Ubxn11, Shmt2, Focad, Tial1, Tmem169, Pecr, Afg2a, Nudt6, Ttc13, Pdss1, Arv1, Suclg1, Rrp8, Ilk, Nop58, Trmt1, Ung, Osgep, Apex1, Emc2,
Wdr90, Trnt1, Trappc10, Frat2, Uqcc3, Alg8, Kcnh6, Abhd18, Elp1, Abitram, Trmo, Cdc20, Wdfy1, Dph2, Dimt1, Fastkd1, Supv3l1, Ccdc9, Thg1l, Dyrk3, Kif20b, Wdr55, Wdr3, Selenos, Nopchap1,
Klf16, Bcap29, Rnaseh1, Taf12, Fpgs, Adat1, Sgtb, Rmi2, Nln, Slc20a1, Saxo2, Gtf2f2, Efl1, Urb1, Txn2, Ndufaf4, Cops7a, Trmt11, Ndufaf2, Nagpa, Ttll4, Xpot, Trp53rkb, Rida, Pop1,
Dynlt2a2, Dynlt2a3, Wdr48, Gpn1, Ppat, Paics, Kdsr, Taf4b, Polr2f, 1700088E04Rik, Iars1, Agtrap, Hsph1, Rbm34, Ola1, Ergic1, Alg1, Pou2f1, Gtf3c6, Utp18, Mbtd1, Psmb10, Cstf1, Aurka, Mdh1b,
Fastkd2, Polr3e, Pbld2, Hnrnph3, Man2c1, Pgam5, Naa25, Acy1, Pin1, Mtx3, Zmym1, Tcte3, Pfas, Prpf38a, Orc1, Ermardl2, Kbtbd3, Aasdhppt, Rab28, Ddx21, Larp4, Pofut2, Rps19bp1, Dcakd, Ermardl1,
Polr3b, Brca2, Nufip1, Gpalpp1, Vcp, Itpr1, Nr1d2, Mcm7, Ap4m1, Lsm2, Top1, Sae1, Zfp472, Tars1, Rpl14, Dpagt1, Vav2, Usp16, Zc3h8, Bcas3, Shq1, Zfp81, Herpud2, Khdrbs1, Diablo,
Nup85, Tmem11, Upf3a, Tbl3, Gnpat, Fsaf1, Psmc5, Ftsj3, Mrpl48, Zfp202, Fam185a, Ccdc146, Top1mt, Hspbp1, Taf8, Mex3a, Crebrf, Fbxl20, Atp6v1h, Tut1, Pycr3, Ddx10, Impdh2, Nmral1, Gpam,
Asrgl1, Edrf1, Cep41, Msantd2, Prdx1, Taf1c, Pa2g4, Nceh1, Eif4h, Nomo1, Tfap4, Hdac10, Dars1, Sart3, Iscu, Nob1, Foxp4, Eri3, Mns1, Ddx27, Gm12500, Ampd2, Sco1, Adprm, Mri1,
Mat2a, Ppia, Aunip, Tbc1d15, Mycbp, Lrrc59, Clba1, Ing5, BC003965, Ermard, Cenpf, Washc5, Nsmce2, Aldh18a1, Xpnpep3, St13, Mrpl12, Srm, Nup50, Tmem97, Senp5, Prdx6, Tas1r1, Nol9, Mif,
Nol10, Ruvbl1, Pdrg1, Pih1d2, Nkapd1, Ddx55, Rccd1, Arrb2, Mettl23, Metap1d, Ufsp2, Hdgf, Cfap96, Dnajb12, Golim4, Wdr27, Ankle1, 1600012H06Rik, Zdhhc16, Exosc1, Gtf3a, Rrn3, Mthfd2, Ankrd42, Vps28,
Ift88, Atp23, Pnpo, Qtgal, Laptm4a, Zfp59, Nol12, Dop1a, Ap3d1, Atp5mc1, Rbm28, Wdr53, Hif1a, Fbxo45, Ift54, Sepsecs, Nifk, Shc1, Cks1b, Phb1, Nop14, Grk4, Pex39, Diaph1, Osbpl1a,
Igbp1, Wipi1, Minpp1, Elac2, Mars2, Acsl5, Urod, Hectd3, Slc7a5, Tmem209, Ssmem1, Cr1l, Wdr81, Itpr3, Zfp688, Bub1b, Kpna2, Trp53rka, Tbrg4, Hps3, Slc7a1, Rnf44, Ccdc57, Rpl30, Gtf2ird2,
Mcrip2, Thoc1, Zcchc7, Ube2q1, Tecpr2, Pbk, Cinp, Pabpc4, Lrr1, Atp6v1c1, Mknk1, Cdk8, Jpt2, Dgat2, B230307C23Rik, Lipt2, Rangrf, Klf11, Synj1, Wdr73, Klhl24, Txlna, Snx8, Vps33a, Nup188,
Noc2l, Mitf, Dolk, Zfp408, Slc39a14, Zfp708, Brd10, Aasdh, Mphosph10, Mcee, Rwdd3, E2f5, Pcyox1l, Rrp7a, Mlxip, Ccs, Ccdc87, Abhd14b, Abhd14a, Cmtr2, Txnip, Yif1a, Cyp20a1, Bcdin3d, Slc25a44,
Mthfd1l, Erdr1x, Nme6, Tom1l2, Nfx1, Drc3, Nup153, Vps4b, Herpud1, Tsacc, Cct3, Rexo2, Parp1, B9d1, Kpnb1, Tmem120b, Rad1, Brix1, Nr1d1, Mrpl3, Smarca2, Gspt1, Slc25a29, Bcat1, Pcyt1a,
Atr, 1700065D16Rik, Trit1, Nup133, Fra10ac1, Hrob, Eef2kmt, Sec24a, Spire2, Wrap53, Trp53, Slc25a32, Dcaf13, Ap3m1, Adk, Tsr3, Prmt7, Gnptg, Eefsec, Hapstr1, Polr1f, Rad51ap1, Ferry3, Sco2, Ppp1r10,
Mrps18b, Cnpy3, Npat, Atm, Natd1, Mak16, Fcf1, Arel1, Cox10, Lamtor3, Arglu1, Celf1, Naf1, Prep, Heatr3, Slc46a1, Rps6ka5, Gpn3, Fam216a, Nudcd3, Tmem216, Ankrd28, Commd9, Spryd4, Thnsl1,
Enkur, Npdc1, Fbxw8, Atosa, Fhip2a, Canx, Cct5, Atpsckmt, Tbcd, Rps6kc1, Rhebl1, Tctn3, Entpd1, Atp1a1, Ss18, Coq8a, Mrpl37, Cyb5rl, Slc30a7, Klf10, Extl2, Maff, Elmod2, Rhbdd2, Tsc1,
Ivns1abp, Timm8a1, Erap1, Nup54, Rsad1, Eif3j2, Eif3j1, Lrp11, Fam227b, Dtwd1, Foxj1, Mybl2, Stk10, Gaa, Gemin5, Slc30a1, Pnpla7, Mrpl41, Ube2c, Crnkl1, Cfap61, Ube3c, Nt5c, Zfp141, Scap,
Ndufa12, Cog7, Rnf145, Fam162a, Mix23, Noxo1, Gfer, Uspl1, Ankrd37, Sec31a, Zdhhc3, Exosc7, Sik1, Rdh11, Pdcd2, Ascc3, Tmem238, Nup93, Med18, Pycr1, Ehmt2, Gart, Hemk2, Fam222a, Polr2b,
Noa1, Wdr89, Tmem234, Eif3i, Ndufaf7, Cebpz, Suclg2, Hnrnpf, Umps, Ntmt1, Rpl38, Atad2, Trmt44, Ccnb1, Nop16, Higd2a, Ttf2, Cdk5rap3, Faap20, Zc3hav1l, Uggt1, Aacs, Bbs5, Rpp40, Mrps9,
Mrpl35, Mon1a, Mcph1, Ddx49, Cope, Slc68a2, Cdr2, Cnbp, Ndufaf5, Esf1, Son, Nckap5l, Kat2a, Pdia4, Cdca8, Airim, Slc61a1, Zfp961, Recql, Golt1b, Tmc6, Thop1, Prkab2, Srbd1, Nek2,
Vps50, Pigk, Il6ra, Gtpbp2, L2hgdh, Dmac2l, 2410002F23Rik, Adprs, Haus5, Dcun1d1, Tef, Denr, Tbrg1, Clcn2, Ift38, 1700037C18Rik, Zc3h3, Zfp33b, Pabpc1, Hcn3, Frg2f1, Mrps17, Impdh1, Cfap20, Ipo7,
Nars1, Cth, Rap1gds1, Ncln, Lrrc51, Smyd2, Mrps18a, Lonp1, Catsperd, Chst12, Adck5, Ciao3, Osbpl9, Prr3, Gnl1, Lrp8, Ppp4r3b, Rita1, Ddx54, Rpl22, Nt5dc3, Cyb5r4, Clptm1l, Thoc5, Ubxn6,
Tepsin, Nudcd1, Ndufaf8, Eny2, Xrn2, Rrp36, Ppp5c, Faim, Dkc1, Pom121, Sf3b5, Mogs, Rfc5, Get1, Wdr75, Gid4, Slc25a15, Idh3a, Stk11ip, Scamp4, Adat3, Ndc1, Mrpl1, Tsen2, Pdia5,
1700066M21Rik, Pisd, Tmem109, Slx1b, Bola2, Pdia6, Gpatch1, Crtc1, Arap1, Recql4, Lrrc14, Lsm10, Ppp1r16a, Riok1, Cage1, Unc13a, Tbc1d22a, Rtbdn, Rad50, Guk1, Tasor2, Smad3, Mettl4, Fam3c, Pfkfb3,
Siva1, Kiz, Sigmar1, Sgta, Slc52a2, Nip7, Fbxl6, Cog8, Oser1, Rpsa, Dpp8, Mrps15, Pierce2, Ccpg1, Ppip5k2, Gin1, Cbx5, Isy1, Micos10, Snrpf, Tmem186, Pmm2, Atg5, Dnajc16, Vars1

Factor: Mxi1 (MAX interactor 1, dimerization protein)
